Set: CORL279 LUNG
Species: Homo sapiens
Database: Enrichr library Cancer Cell Line Encyclopedia
Set type: genes highly expressed in a cancer cell line relative to other lines
Resource: https://portals.broadinstitute.org/ccle/home

Genes (465):
KCNJ6, MAP2, UNC5A, FOXP2, UBE2QL1, ATCAY, DPYSL5, CHGA, PLPPR5, LGR6, CFAP96, MSI1, KCNA1, BRSK2, CPLX1, KIF5C, COLCA1, BSN, PRSS53, FOXG1, CRHR2, ECRG4, WNT16, SYCE2, DHX57,
C17orf100, SYN3, PCP4, WDFY3-AS2, SCG3, PCSK2, SLC18A1, CTXN1, CBFA2T2, PLEKHH2, GABRB1, CDHR3, KCNA4, RIPPLY2, ZMAT4, KANK4, MYO3A, GRP, KIF19, RGS4, LOC389023, TMEM108, NHLH2, KDM1B, CDH10,
PLSCR2, REC8, TBC1D24, SULT4A1, RAB3A, CDK5R2, DLX3, SHC2, PAGE1, GRIK5, GPR12, PCSK1, EPHX3, ZNF516, BRSK1, RCOR2, CXXC4, SYT4, MEIOC, LOC440356, PDE6C, FRAS1, GAREM1, LHX6, KALRN,
DCX, PTPRT, PTPRN, RGS11, NECAB1, RIBC2, RELN, MLIP, HEPACAM2, IGSF10, MIR7-3HG, GAS2, SCGN, RIPPLY3, ELN, GNG2, LOC100129196, LOC100652860, DACH2, LOC441869, PRPH2, PEX5L, NKX2-2, SLC17A6, LOC100131434,
VPS50, NKX2-1, CACNA1C, SYN1, RGS16, TLE6, ADCY1, PLAAT1, RFX6, FRS3, NTNG2, ASIC1, SIAH3, YBX2, CSRNP3, POU3F4, UNC13A, C1QTNF3, GAP43, ODF2L, PLEKHG4B, MGC2889, GALNT16, CAMK2B, ODAD3,
FAM91A1, CBLN2, TMEM132E, GDI1, FAM222A, NEUROD2, LOC100507043, PGAM2, DGKB, GSK3B, LMO1, CRMP1, SPMAP2, KLHL32, SLN, PRL, RUNDC3A, KCNMB2, GABBR2, PCDH20, MIAT, OLIG1, MYT1, PAK3, GNG8,
INSM1, PPFIA4, SPTB, KIT, CRISP2, SLC35D3, NTS, QRFPR, PROX1, DNAH2, ADCY2, LOC255167, AMPH, PHYHIPL, RAB11B, MYT1L, DGCR5, TDH, CNTN1, GBA3, ATP13A4, NPC1L1, NPPA, DLK1, ASXL3,
BTN1A1, EML5, LRRC4, ELAPOR1, TAC3, ADCYAP1, NDRG4, VSTM2L, YPEL2, TAGLN3, ARK2C, ST8SIA5, MTURN, DCAF12L2, SLC30A8, LOC91948, SRRM4, CACNA1B, RTBDN, KDM4B, JAKMIP1, RAPGEFL1, TERF2IP, CHN2, SEZ6,
SEC16B, LRRC7, NKAIN1, KCTD13, TNPO2, KCNV1, FLJ22184, THSD7B, COL8A2, PDXP, CDH12, SLC6A3, AMER2, DRD2, MARCHF11, KLHL35, PDE2A, COL22A1, AGR3, SH3GL2, RAB2B, SSTR2, CRYBG3, RAB26, TRIM45,
ESYT1, ADCYAP1R1, SCN3A, CAMK2N2, BHLHE22, KCNQ2, GPC3, KCNK10, CEP126, CAMKV, MAPT, PCDH8, SMIM11, TRIM9, BTBD2, REEP1, SVOP, TMEM196, ST18, STMN2, NT5M, HMGCLL1, BTBD17, DOC2A, CRH,
GAD2, LOC100507224, NEUROD4, CELF4, SLC18A2, SEPTIN3, FAM181B, LOC728052, PLPPR1, FRZB, CRYBA2, TPPP, RGS9, GNAO1, TMEM145, PPP1R17, NSG2, IGSF21, CACNA1E, RAPGEF4, ISL1, GRIK3, PRPH, C11orf87, FUT9,
SIPA1L3, VXN, CFAP276, ATP1A3, NGB, DTNA, MEP1B, ANO4, MEOX2, ARX, NOL4, SEC14L5, WNT4, LOC100506827, CATSPERT, FAM184A, ZNF385C, DLL3, CD200, CPLX3, NRXN1, NHLH1, ABCC8, PODXL2, MAP6D1,
FGF14, PAK5, DUSP26, ADAMTS18, TMEM178A, STX1A, KCNB2, DSCAM, CADPS, BARHL1, CACNA2D1, ETV1, HUNK, BAALC, BPIFC, PPFIA2, SYNGR4, ERICH3, RASD1, LPL, NPW, DLG2, TRMT9B, HOXD13, CRABP1,
LMO3, ASGR2, C1QL1, MAPRE3, CHRNA1, SYNPR, GPR88, TMEM74, PTPRU, LINC00184, IQCN, TMEM63C, CHGB, LRP5L, FLJ43390, MS4A8, OPRK1, MARCHF6, RAB3C, NPTXR, AK5, PDK4, CDK5R1, STXBP5L, IL12RB2,
TLCD3B, PTPN5, DDX25, DLX5, LRRTM2, SLC29A4, GRIP1, TENT4A, RPRM, ELAVL2, KDM6B, ELAVL1, GRIA1, GPBAR1, SAXO5, SSX1, LOC100506126, ACTL6B, LOC283731, ATG9B, TRIM54, UNC80, IGSF11, CPNE4, LRRTM1,
TBR1, LRFN5, DPP10, SYP, LOC641365, MTMR7, DCHS1, SNAP91, CRYBB2P1, EPHA8, ABTB1, SLC26A8, UNC79, SDK1, PRDM13, PHYHIP, ELAVL3, GRM4, WNK3, GABRG1, OTULINL, SYT6, DLX6, KCND2, UMODL1,
PABPC5, OLFM3, SLC8A2, KIF1A, DNAJC6, SRPK3, NEUROD6, NPPC, PLCXD3, SNTG2, NEUROD1, ANO8, ACVR1C, CNR1, ANKS1A, SEZ6L, ELAVL4, KCNK17, KHDRBS2, LOC441179, TTTY15, TCEAL2, LEPR, KISS1R, SLC25A53,
KIF17, GPR26, PPM1E, FEV, ASIC3, C2CD4C, PAX4, CPLX2, LOC100505974, CYP2E1, HPCA, LRRC42, GARNL3, GNG4, PRMT8, TCAM1P, SERPINI2, TLE2, FAM184B, SCN3B, CABP7, SLC26A10P, CHODL, HEY2, SSBP3,
SLC7A14, CCDC39, KCNC1, USP9Y, RFX2, DISP1, MAST1, TSHR, ADAMTSL2, LINC01558, NEB, NRSN1, CNTNAP2, ASCL1, CHST8
